Organism: Canis lupus familiaris
Source: Gene Ontology annotations
Aspect: biological process
Evidence codes: IBA biological aspect of ancestor; IEA electronic annotation

Genes annotated directly (1):
- KRIT1 (KRIT1 ankyrin repeat containing): involved in, IBA; IEA

Genes annotated directly: involved in, IEA (5):
ARFGEF1 CDH5 KIF20B PLEKHG3 SHTN1

Further genes annotated to more specific terms (3):
DOCK8, ANKFN1, ABL1

GO term: regulation of establishment of cell polarity
Any process that modulates the frequency, rate or extent of establishment of cell polarity.
Identifier: GO:2000114
Synonyms: regulation of cell polarization
Parent terms: is a regulation of establishment or maintenance of cell polarity
Regulates: regulates establishment of cell polarity
Child terms with annotated genes: regulation of establishment of bipolar cell polarity (1); regulation of establishment of T cell polarity (2)
